GO term: negative regulation of T cell migration
Species: Rattus norvegicus
Database: Gene Ontology annotations
Description: Any process that stops, prevents or reduces the frequency, rate or extent of T cell migration.
Identifier: GO:2000405
Synonyms: negative regulation of T lymphocyte migration; negative regulation of T-cell migration; negative regulation of T-lymphocyte migration
Parent terms: is a negative regulation of lymphocyte migration; is a regulation of T cell migration
Regulates: negatively regulates T cell migration
Child terms with annotated genes: negative regulation of T cell extravasation (1)
Aspect: biological process
Evidence codes: IGI genetic interaction; ISO sequence orthology; ISS sequence or structural similarity

Genes annotated directly (6):
- Apod (apolipoprotein D): involved in, ISS; ISO
- Cd200 (Cd200 molecule): involved in, IGI with Cd200r1 (part of negative regulation of inflammatory response to antigenic stimulus) PMID:18164423
- Cd200r1 (CD200 receptor 1): involved in, IGI with UniProtKB:P04218 (part of negative regulation of inflammatory response to antigenic stimulus) PMID:18164423
- Cd69 (Cd69 molecule): involved in, ISO
- Lrch1 (leucine rich repeats and calponin homology domain containing 1): involved in, ISO
- Ripor2 (RHO family interacting cell polarization regulator 2): involved in, ISS; ISO

Further genes annotated to more specific terms (1):
- Il27ra (interleukin 27 receptor subunit alpha)
